# oligosaccharyltransferase complex binding

Organism: Homo sapiens
Source: Gene Ontology annotations
Aspect: molecular function
Evidence codes: IBA biological aspect of ancestor

Binding to an oligosaccharyltransferase complex.

Genes annotated directly (1):
- TMEM258 (transmembrane protein 258): enables, IBA

Identifier: GO:0062062
Parent terms: is a protein-containing complex binding
